Cell type: Neuroendocrine cell, Trachea
Species: Mus musculus
Database: CellMarker 2.0
Cell Ontology: CL:0000165
Papers: A revised airway epithelial hierarchy includes CFTR-expressing ionocytes. Nature 2018 (PMID 30069044) | A single-cell atlas of the airway epithelium reveals the CFTR-rich pulmonary ionocyte. Nature 2018 (PMID 30069046)
Tissue: Trachea
Condition: normal

Marker genes (470):
- Slc35g2 (solute carrier family 35, member G2): single-cell sequencing (PMID 30069046)
- Mthfd2: single-cell sequencing (PMID 30069044, 30069046)
- Prkaa1: single-cell sequencing (PMID 30069046)
- Slc7a14: single-cell sequencing (PMID 30069046)
- Map3k15: single-cell sequencing (PMID 30069046)
- Ttc39b: single-cell sequencing (PMID 30069046)
- Rpa1: single-cell sequencing (PMID 30069046)
- Mien1: single-cell sequencing (PMID 30069046)
- Inppl1: single-cell sequencing (PMID 30069046)
- Scg5: single-cell sequencing (PMID 30069044, 30069046)
- Atp6v1b2: single-cell sequencing (PMID 30069046)
- Spock3: single-cell sequencing (PMID 30069046)
- Pigp: single-cell sequencing (PMID 30069046)
- Mtor: single-cell sequencing (PMID 30069046)
- Psip1 (PC4 and SFRS1 interacting protein 1): single-cell sequencing (PMID 30069046)
- Sowahc: single-cell sequencing (PMID 30069046)
- Cnpy1: single-cell sequencing (PMID 30069046)
- Srebf2: single-cell sequencing (PMID 30069046)
- Eif4e3: single-cell sequencing (PMID 30069046)
- Rims3: single-cell sequencing (PMID 30069046)
- Ccn3: reported as Nov; single-cell sequencing (PMID 30069044, 30069046)
- Mettl26: reported as 0610011F06Rik; single-cell sequencing (PMID 30069046)
- Slc22a17: single-cell sequencing (PMID 30069046)
- Chgb: single-cell sequencing (PMID 30069044, 30069046)
- Ccdc136: single-cell sequencing (PMID 30069046)
- Enho: single-cell sequencing (PMID 30069046)
- Bnip3l-ps: reported as Gm10480; single-cell sequencing (PMID 30069046)
- Sdhaf1: single-cell sequencing (PMID 30069046)
- A130010J15Rik: single-cell sequencing (PMID 30069046)
- Msrb1 (methionine sulfoxide reductase B1): single-cell sequencing (PMID 30069046)
- Ctf1: single-cell sequencing (PMID 30069046)
- Praf2: single-cell sequencing (PMID 30069046)
- Gnao1: single-cell sequencing (PMID 30069046)
- Kcnj1: single-cell sequencing (PMID 30069046)
- Tshz2: single-cell sequencing (PMID 30069046)
- Mff: single-cell sequencing (PMID 30069046)
- Meis2: single-cell sequencing (PMID 30069044, 30069046)
- Gfi1: single-cell sequencing (PMID 30069046)
- Ephb3: single-cell sequencing (PMID 30069046)
- Npy1r: single-cell sequencing (PMID 30069046)
- Esyt3 (extended synaptotagmin-like protein 3): single-cell sequencing (PMID 30069046)
- Syt2: single-cell sequencing (PMID 30069046)
- Igfbp5: single-cell sequencing (PMID 30069044, 30069046)
- Qrich1: single-cell sequencing (PMID 30069046)
- Ncam1: single-cell sequencing (PMID 30069046)
- Slc9d1: single-cell sequencing (PMID 30069046)
- Fam241b: reported as 2010107G23Rik; single-cell sequencing (PMID 30069046)
- Copz1: single-cell sequencing (PMID 30069046)
- Mtcl3: single-cell sequencing (PMID 30069046)
- Snhg11: single-cell sequencing (PMID 30069046)
- Camk1d: single-cell sequencing (PMID 30069046)
- Slc39a6: single-cell sequencing (PMID 30069046)
- Unc80: single-cell sequencing (PMID 30069046)
- Ap3m1: single-cell sequencing (PMID 30069046)
- Klhl7: single-cell sequencing (PMID 30069046)
- Ksr2: single-cell sequencing (PMID 30069046)
- Sult2b1: single-cell sequencing (PMID 30069046)
- H2ac18: reported as Hist2h2aa1; single-cell sequencing (PMID 30069046)
- Fam98a: single-cell sequencing (PMID 30069046)
- Cd200: single-cell sequencing (PMID 30069046)
- Ubqln2: single-cell sequencing (PMID 30069046)
- Vil1: single-cell sequencing (PMID 30069046)
- Mageh1: single-cell sequencing (PMID 30069046)
- Crmp1: single-cell sequencing (PMID 30069046)
- Pex5l: single-cell sequencing (PMID 30069046)
- Rock1 (Rho-associated coiled-coil containing protein kinase 1): single-cell sequencing (PMID 30069046)
- Id4: single-cell sequencing (PMID 30069046)
- Habp4 (hyaluronic acid binding protein 4): single-cell sequencing (PMID 30069046)
- Ints6l: reported as Ddx26b; single-cell sequencing (PMID 30069046)
- Nrxn1: single-cell sequencing (PMID 30069046)
- Col8a1: single-cell sequencing (PMID 30069046)
- Glis3: single-cell sequencing (PMID 30069046)
- Ifrd1: single-cell sequencing (PMID 30069046)
- Ranbp6: single-cell sequencing (PMID 30069046)
- Rasgef1a: single-cell sequencing (PMID 30069046)
- Zfp46: single-cell sequencing (PMID 30069046)
- Atp8b1: single-cell sequencing (PMID 30069046)
- Slc38a5: single-cell sequencing (PMID 30069046)
- Fgf14: single-cell sequencing (PMID 30069046)
- Syt4: single-cell sequencing (PMID 30069046)
- H2ac25: reported as Hist3h2a; single-cell sequencing (PMID 30069046)
- Golga7b: single-cell sequencing (PMID 30069046)
- Trim67: single-cell sequencing (PMID 30069046)
- AI413582: single-cell sequencing (PMID 30069046)
- Dohh: single-cell sequencing (PMID 30069046)
- Tecpr1: single-cell sequencing (PMID 30069046)
- Slc25a4: single-cell sequencing (PMID 30069046)
- Clstn3: single-cell sequencing (PMID 30069046)
- Cdk14: single-cell sequencing (PMID 30069046)
- Slc5a6: single-cell sequencing (PMID 30069046)
- Klc1 (kinesin light chain 1): single-cell sequencing (PMID 30069046)
- Calca: single-cell sequencing (PMID 30069044, 30069046)
- Amph: single-cell sequencing (PMID 30069046)
- Ssbp3: single-cell sequencing (PMID 30069046)
- Kcnip3: single-cell sequencing (PMID 30069046)
- Fbxo44 (F-box protein 44): single-cell sequencing (PMID 30069046)
- Dner: single-cell sequencing (PMID 30069046)
- Arg1 (arginase, liver): single-cell sequencing (PMID 30069046)
- Gmds: single-cell sequencing (PMID 30069046)
- Cib2: single-cell sequencing (PMID 30069046)
- Anapc4 (anaphase promoting complex subunit 4): single-cell sequencing (PMID 30069046)
- Plxna2: single-cell sequencing (PMID 30069046)
- Socs7: single-cell sequencing (PMID 30069046)
- Syt11: single-cell sequencing (PMID 30069046)
- Stau2: single-cell sequencing (PMID 30069046)
- Cdhr1: single-cell sequencing (PMID 30069046)
- Scn9a: single-cell sequencing (PMID 30069046)
- Syp (synaptophysin): single-cell sequencing (PMID 30069046)
- H2ac21: reported as Hist2h2ab; single-cell sequencing (PMID 30069046)
- Tmtc4: single-cell sequencing (PMID 30069046)
- Cib3 (calcium and integrin binding family member 3): single-cell sequencing (PMID 30069044, 30069046)
- Kcnc1: single-cell sequencing (PMID 30069046)
- Kdm4b: single-cell sequencing (PMID 30069046)
- Lysmd2: single-cell sequencing (PMID 30069046)
- Fdft1: single-cell sequencing (PMID 30069046)
- Phax: single-cell sequencing (PMID 30069046)
- Neto1: single-cell sequencing (PMID 30069046)
- Mboat2: single-cell sequencing (PMID 30069046)
- Rab3b: single-cell sequencing (PMID 30069046)
- Thoc5: single-cell sequencing (PMID 30069046)
- Adprh: single-cell sequencing (PMID 30069046)
- C2cd4b: single-cell sequencing (PMID 30069046)
- Tox: single-cell sequencing (PMID 30069046)
- Nipsnap1: single-cell sequencing (PMID 30069046)
- Fndc10: reported as B930041F14Rik; single-cell sequencing (PMID 30069046)
- Bex1: single-cell sequencing (PMID 30069046)
- Nefh (neurofilament, heavy polypeptide): single-cell sequencing (PMID 30069046)
- Hoxb5: single-cell sequencing (PMID 30069046)
- Atp8a1: single-cell sequencing (PMID 30069046)
- Cdk5r1: single-cell sequencing (PMID 30069046)
- Gspt1: single-cell sequencing (PMID 30069046)
- Rapgef4 (Rap guanine nucleotide exchange factor (GEF) 4): single-cell sequencing (PMID 30069046)
- Sgsm2: single-cell sequencing (PMID 30069046)
- Dpp9: single-cell sequencing (PMID 30069046)
- Igsf9: single-cell sequencing (PMID 30069046)
- Lemd3: single-cell sequencing (PMID 30069046)
- Magee1: single-cell sequencing (PMID 30069046)
- Slc35a5: single-cell sequencing (PMID 30069046)
- Prom2: single-cell sequencing (PMID 30069046)
- Zcchc18: single-cell sequencing (PMID 30069046)
- Pithd1: single-cell sequencing (PMID 30069046)
- Chl1: single-cell sequencing (PMID 30069046)
- Fgf13: single-cell sequencing (PMID 30069046)
- Fut2: single-cell sequencing (PMID 30069046)
- Lrp11: single-cell sequencing (PMID 30069044, 30069046)
- Msl3l2: single-cell sequencing (PMID 30069046)
- Kcnip2: single-cell sequencing (PMID 30069046)
- Phyh: single-cell sequencing (PMID 30069046)
- Arpc5l: single-cell sequencing (PMID 30069046)
- Smim26: reported as Gm561; single-cell sequencing (PMID 30069046)
- Tspan7: single-cell sequencing (PMID 30069046)
- Cxcl13 (C-X-C motif chemokine ligand 13): single-cell sequencing (PMID 30069044, 30069046)
- Sgsm1: single-cell sequencing (PMID 30069046)
- Dctn6: single-cell sequencing (PMID 30069046)
- Cbfa2t3 (CBFA2/RUNX1 translocation partner 3): single-cell sequencing (PMID 30069046)
- Rab3c: single-cell sequencing (PMID 30069046)
- B630019K06Rik: single-cell sequencing (PMID 30069046)
- Snca: single-cell sequencing (PMID 30069044, 30069046)
- Ndn (necdin, MAGE family member): single-cell sequencing (PMID 30069046)
- Hoxb2: single-cell sequencing (PMID 30069046)
- Clstn2: single-cell sequencing (PMID 30069046)
- Nfatc2: single-cell sequencing (PMID 30069046)
- Tmem164: single-cell sequencing (PMID 30069046)
- Scd2: single-cell sequencing (PMID 30069046)
- Hyou1: single-cell sequencing (PMID 30069046)
- Serinc1: single-cell sequencing (PMID 30069046)
- Gm20503: single-cell sequencing (PMID 30069046)
- Sh3glb2: single-cell sequencing (PMID 30069046)
- Ip6k2: single-cell sequencing (PMID 30069046)
- Armc8: single-cell sequencing (PMID 30069046)
- Trim62 (tripartite motif-containing 62): single-cell sequencing (PMID 30069046)
- Kcnk3: single-cell sequencing (PMID 30069046)
- Dmpk: single-cell sequencing (PMID 30069046)
- Ap3b2: single-cell sequencing (PMID 30069046)
- Ntn4: single-cell sequencing (PMID 30069046)
- Slc26a9: single-cell sequencing (PMID 30069046)
- Nsf: single-cell sequencing (PMID 30069046)
- Rab11a (RAB11A, member RAS oncogene family): single-cell sequencing (PMID 30069046)
- Rbp4: single-cell sequencing (PMID 30069044, 30069046)
- Cdc50b: single-cell sequencing (PMID 30069046)
- Mvb12b: single-cell sequencing (PMID 30069046)
- Lmnb2: single-cell sequencing (PMID 30069046)
- Eef1akmt1: reported as N6amt2; single-cell sequencing (PMID 30069046)
- Tmem184b: single-cell sequencing (PMID 30069046)
- Cplx2: single-cell sequencing (PMID 30069044, 30069046)
- Sez6l2: single-cell sequencing (PMID 30069046)
- Slc36a1: single-cell sequencing (PMID 30069046)
- Gng10 (guanine nucleotide binding protein (G protein), gamma 10): single-cell sequencing (PMID 30069046)
- H2bc27: reported as Hist3h2ba; single-cell sequencing (PMID 30069046)
- Ndufv2: single-cell sequencing (PMID 30069046)
- Kcnh3: single-cell sequencing (PMID 30069046)
- Ascl1: single-cell sequencing (PMID 30069044, 30069046)
- Snap25 (synaptosomal-associated protein 25): single-cell sequencing (PMID 30069044, 30069046)
- Itpa: single-cell sequencing (PMID 30069046)
- Chga: single-cell sequencing (PMID 30069044, 30069046)
- Usp48: single-cell sequencing (PMID 30069046)
- Gnl3l (guanine nucleotide binding protein nucleolar 3 like): single-cell sequencing (PMID 30069046)
- Prune2 (prune homolog 2): single-cell sequencing (PMID 30069046)
- Slc18a1: single-cell sequencing (PMID 30069046)
- Tmem59 (transmembrane protein 59): single-cell sequencing (PMID 30069046)
- Insm1: single-cell sequencing (PMID 30069046)
- D030056L22Rik: single-cell sequencing (PMID 30069046)
- Uchl1 (ubiquitin carboxy-terminal hydrolase L1): single-cell sequencing (PMID 30069044, 30069046)
- Gzma: single-cell sequencing (PMID 30069046)
- Glce: single-cell sequencing (PMID 30069046)
- Dll3: single-cell sequencing (PMID 30069046)
- Bex4: single-cell sequencing (PMID 30069046)
- Pcsk2: single-cell sequencing (PMID 30069046)
- Samd10: single-cell sequencing (PMID 30069046)
- Tmod2: single-cell sequencing (PMID 30069046)
- Tmed8: single-cell sequencing (PMID 30069046)
- Wdr11: single-cell sequencing (PMID 30069046)
- Vstm2a: single-cell sequencing (PMID 30069046)
- Cul1: single-cell sequencing (PMID 30069046)
- Atp6v0e2: single-cell sequencing (PMID 30069046)
- Hoxb3: single-cell sequencing (PMID 30069046)
- Spock2: single-cell sequencing (PMID 30069046)
- Tbc1d9: single-cell sequencing (PMID 30069046)
- Scg3 (secretogranin III): single-cell sequencing (PMID 30069046)
- Cd9: single-cell sequencing (PMID 30069044, 30069046)
- Dnajc12: single-cell sequencing (PMID 30069044, 30069046)
- Khdrbs3: single-cell sequencing (PMID 30069046)
- Dpp6: single-cell sequencing (PMID 30069046)
- Snx33: single-cell sequencing (PMID 30069046)
- Elovl6: single-cell sequencing (PMID 30069046)
- Insrr (insulin receptor-related receptor): single-cell sequencing (PMID 30069046)
- Nalf1: reported as Tmem28; single-cell sequencing (PMID 30069046)
- Cnot6l: single-cell sequencing (PMID 30069046)
- Scn3a: single-cell sequencing (PMID 30069046)
- Akap19 (A-kinase anchoring protein 19): single-cell sequencing (PMID 30069046)
- Eid2: single-cell sequencing (PMID 30069046)
- Rcor3: single-cell sequencing (PMID 30069046)
- Rtl8a: reported as Cxx1a; single-cell sequencing (PMID 30069046)
- Prox1: single-cell sequencing (PMID 30069046)
- Bnip3l: single-cell sequencing (PMID 30069046)
- Fbxl16: single-cell sequencing (PMID 30069046)
- Rcor1: single-cell sequencing (PMID 30069046)
- Adat1: single-cell sequencing (PMID 30069046)
- Sfrp5: single-cell sequencing (PMID 30069046)
- Celf4: single-cell sequencing (PMID 30069046)
- Ano8: single-cell sequencing (PMID 30069046)
- Svip: single-cell sequencing (PMID 30069046)
- Mfng: single-cell sequencing (PMID 30069046)
- Gda: single-cell sequencing (PMID 30069046)
- Sema3e: single-cell sequencing (PMID 30069046)
- Creld1: single-cell sequencing (PMID 30069046)
- Zfp451: single-cell sequencing (PMID 30069046)
- Dusp26: single-cell sequencing (PMID 30069046)
- Commd4: single-cell sequencing (PMID 30069046)
- Spcs3: single-cell sequencing (PMID 30069046)
- Gadd45g: single-cell sequencing (PMID 30069046)
- Fam174a: single-cell sequencing (PMID 30069046)
- Mtch1: single-cell sequencing (PMID 30069046)
- Pip4p2: reported as Tmem55a; single-cell sequencing (PMID 30069046)
- Ephb6: single-cell sequencing (PMID 30069046)
- Ogfrl1: single-cell sequencing (PMID 30069046)
- Elavl4: single-cell sequencing (PMID 30069046)
- Rimbp2: single-cell sequencing (PMID 30069046)
- Pclo: single-cell sequencing (PMID 30069046)
- Zdhhc14: single-cell sequencing (PMID 30069046)
- Rev1: single-cell sequencing (PMID 30069046)
- Plekho2: single-cell sequencing (PMID 30069046)
- Guk1: single-cell sequencing (PMID 30069044, 30069046)
- Pcsk1: single-cell sequencing (PMID 30069044, 30069046)
- Cdo1: single-cell sequencing (PMID 30069046)
- Ptgdr: single-cell sequencing (PMID 30069046)
- Npdc1: single-cell sequencing (PMID 30069046)
- Pde8b: single-cell sequencing (PMID 30069046)
- Rab3a: single-cell sequencing (PMID 30069046)
- Zmynd8: single-cell sequencing (PMID 30069046)
- Elp3: single-cell sequencing (PMID 30069046)
- Rap1gap: single-cell sequencing (PMID 30069046)
- Fam174b: single-cell sequencing (PMID 30069046)
- Ptprz1: single-cell sequencing (PMID 30069046)
- Tmem163: single-cell sequencing (PMID 30069046)
- Psmc6: single-cell sequencing (PMID 30069046)
- Atp2c1: single-cell sequencing (PMID 30069046)
- Fgd2: single-cell sequencing (PMID 30069046)
- Mnat1: single-cell sequencing (PMID 30069046)
- Vwf: single-cell sequencing (PMID 30069046)
- Runx1t1: single-cell sequencing (PMID 30069046)
- Lrp3: single-cell sequencing (PMID 30069046)
- Tbc1d10b: single-cell sequencing (PMID 30069046)
- Stmn2: single-cell sequencing (PMID 30069046)
- Fmn2: single-cell sequencing (PMID 30069046)
- Vmac: single-cell sequencing (PMID 30069046)
- Tle1: single-cell sequencing (PMID 30069046)
- Phyhipl: single-cell sequencing (PMID 30069046)
- Rufy3: single-cell sequencing (PMID 30069046)
- Ret: single-cell sequencing (PMID 30069046)
- Nyap1: single-cell sequencing (PMID 30069046)
- Otud6b: single-cell sequencing (PMID 30069046)
- Homer2: single-cell sequencing (PMID 30069046)
- Camk2n1 (calcium/calmodulin-dependent protein kinase II inhibitor 1): single-cell sequencing (PMID 30069046)
- Dach1 (dachshund family transcription factor 1): single-cell sequencing (PMID 30069046)
- St7l (suppression of tumorigenicity 7-like): single-cell sequencing (PMID 30069046)
- Timm29: reported as 1810026J23Rik; single-cell sequencing (PMID 30069046)
- Ngf: single-cell sequencing (PMID 30069044, 30069046)
- Rundc3a: single-cell sequencing (PMID 30069046)
- Ttc28: single-cell sequencing (PMID 30069046)
- Sh3yl1: single-cell sequencing (PMID 30069046)
- Peg3: single-cell sequencing (PMID 30069046)
- Zfp661: single-cell sequencing (PMID 30069046)
- Kdm7a: single-cell sequencing (PMID 30069046)
- Ireb2: single-cell sequencing (PMID 30069046)
- Pak1: single-cell sequencing (PMID 30069046)
- Tnpo1: single-cell sequencing (PMID 30069046)
- Eif1b: single-cell sequencing (PMID 30069046)
- Gm16418: single-cell sequencing (PMID 30069046)
- Setd3: single-cell sequencing (PMID 30069046)
- Mcf2l: single-cell sequencing (PMID 30069046)
- Madd: single-cell sequencing (PMID 30069046)
- Snx1: single-cell sequencing (PMID 30069046)
- Eid1: single-cell sequencing (PMID 30069046)
- Znrf1: single-cell sequencing (PMID 30069046)
- Lrch3 (leucine-rich repeats and calponin homology (CH) domain containing 3): single-cell sequencing (PMID 30069046)
- Abr: single-cell sequencing (PMID 30069046)
- Adcy1: single-cell sequencing (PMID 30069046)
- Ptprn: single-cell sequencing (PMID 30069046)
- Dnajc6: single-cell sequencing (PMID 30069046)
- Camk2n2: single-cell sequencing (PMID 30069046)
- Magi2: single-cell sequencing (PMID 30069046)
- Ptchd4: single-cell sequencing (PMID 30069046)
- Ugcg: single-cell sequencing (PMID 30069046)
- Pip5k1b: single-cell sequencing (PMID 30069046)
- Sox1: single-cell sequencing (PMID 30069046)
- Gch1: single-cell sequencing (PMID 30069046)
- Hdgfl3: reported as Hdgfrp3; single-cell sequencing (PMID 30069046)
- Pgcka1: single-cell sequencing (PMID 30069046)
- Cpe: single-cell sequencing (PMID 30069046)
- Dgkz: single-cell sequencing (PMID 30069046)
- Celf3: single-cell sequencing (PMID 30069046)
- H2ac19: reported as Hist2h2aa2; single-cell sequencing (PMID 30069046)
- Sv2a: single-cell sequencing (PMID 30069046)
- Resp18: single-cell sequencing (PMID 30069046)
- Idi1: single-cell sequencing (PMID 30069046)
- Scg2: single-cell sequencing (PMID 30069044, 30069046)
- Dcaf7 (DDB1 and CUL4 associated factor 7): single-cell sequencing (PMID 30069046)
- Hes6: single-cell sequencing (PMID 30069046)
- Stard4: single-cell sequencing (PMID 30069046)
- Dip2c: single-cell sequencing (PMID 30069046)
- Gprasp2: single-cell sequencing (PMID 30069046)
- Bzw2: single-cell sequencing (PMID 30069046)
- Trim35: single-cell sequencing (PMID 30069046)
- Jarid2: single-cell sequencing (PMID 30069046)
- Ca8: single-cell sequencing (PMID 30069046)
- Slc35d3: single-cell sequencing (PMID 30069046)
- Arhgef9: single-cell sequencing (PMID 30069046)
- Pgbd5: single-cell sequencing (PMID 30069046)
- Serpine2: single-cell sequencing (PMID 30069046)
- Idnk: single-cell sequencing (PMID 30069046)
- Chd6: single-cell sequencing (PMID 30069046)
- Pnma8b: reported as Pnmal2; single-cell sequencing (PMID 30069046)
- Dlg4: single-cell sequencing (PMID 30069046)
- Zfp667: single-cell sequencing (PMID 30069046)
- Xbp1: single-cell sequencing (PMID 30069046)
- Disp2: single-cell sequencing (PMID 30069046)
- Ptp4a3: single-cell sequencing (PMID 30069044, 30069046)
- Gck: single-cell sequencing (PMID 30069046)
- Agpat4: single-cell sequencing (PMID 30069046)
- Tbcc: single-cell sequencing (PMID 30069046)
- Acot7: single-cell sequencing (PMID 30069046)
- Ckb: single-cell sequencing (PMID 30069046)
- Anapc16: single-cell sequencing (PMID 30069046)
- Utp20: single-cell sequencing (PMID 30069046)
- Nfasc: single-cell sequencing (PMID 30069046)
- Smpd3 (sphingomyelin phosphodiesterase 3, neutral): single-cell sequencing (PMID 30069046)
- Vma12: single-cell sequencing (PMID 30069046)
- Dennd2a: single-cell sequencing (PMID 30069046)
- Aplp1: single-cell sequencing (PMID 30069046)
- Gnptg: single-cell sequencing (PMID 30069046)
- Fam114a2 (family with sequence similarity 114, member A2): single-cell sequencing (PMID 30069046)
- Olfm1: single-cell sequencing (PMID 30069046)
- Svil (supervillin): single-cell sequencing (PMID 30069046)
- Bex2: single-cell sequencing (PMID 30069044, 30069046)
- Extl2: single-cell sequencing (PMID 30069046)
- Tmem158: single-cell sequencing (PMID 30069044, 30069046)
- Tnrc6b: single-cell sequencing (PMID 30069046)
- Eeig2: single-cell sequencing (PMID 30069046)
- B4galt2 (UDP-Gal:betaGlcNAc beta 1,4- galactosyltransferase, polypeptide 2): single-cell sequencing (PMID 30069046)
- Cbarp: reported as Dos; single-cell sequencing (PMID 30069046)
- Vamp2: single-cell sequencing (PMID 30069046)
- Fam20b: single-cell sequencing (PMID 30069046)
- Prkacb: single-cell sequencing (PMID 30069046)
- Kif5c: single-cell sequencing (PMID 30069046)
- Twf2: single-cell sequencing (PMID 30069046)
- Bhlhe41: single-cell sequencing (PMID 30069046)
- Lrba: single-cell sequencing (PMID 30069046)
- Tmprss4: single-cell sequencing (PMID 30069046)
- Pirt: single-cell sequencing (PMID 30069046)
- Pank4: single-cell sequencing (PMID 30069046)
- H3c15: reported as Hist2h3c2; single-cell sequencing (PMID 30069046)
- C9orf72 (C9orf72, member of C9orf72-SMCR8 complex): reported as 3110043O21Rik; single-cell sequencing (PMID 30069046)
- Cers6: single-cell sequencing (PMID 30069046)
- Smoc2: single-cell sequencing (PMID 30069046)
- Parp6: single-cell sequencing (PMID 30069046)
- Pja2: single-cell sequencing (PMID 30069046)
- Wdr6: single-cell sequencing (PMID 30069046)
- Cdc14b: single-cell sequencing (PMID 30069046)
- Palmd: single-cell sequencing (PMID 30069046)
- Cacna2d1: single-cell sequencing (PMID 30069044, 30069046)
- Mef2a: single-cell sequencing (PMID 30069046)
- Purb: single-cell sequencing (PMID 30069046)
- Tmcc2: single-cell sequencing (PMID 30069046)
- Rtl8b: reported as Cxx1b; single-cell sequencing (PMID 30069046)
- Kif1a: single-cell sequencing (PMID 30069046)
- Actr3b: single-cell sequencing (PMID 30069046)
- Foxa2: single-cell sequencing (PMID 30069046)
- St8sia5: single-cell sequencing (PMID 30069046)
- Serpini1: single-cell sequencing (PMID 30069046)
- Ddc: single-cell sequencing (PMID 30069044, 30069046)
- Ppme1: single-cell sequencing (PMID 30069046)
- Syt7: single-cell sequencing (PMID 30069044, 30069046)
- Tubb3: single-cell sequencing (PMID 30069046)
- Ldlr: single-cell sequencing (PMID 30069046)
- Pgf: single-cell sequencing (PMID 30069046)
- Cacna1a: single-cell sequencing (PMID 30069046)
- Stxbp1: single-cell sequencing (PMID 30069046)
- Ogt: single-cell sequencing (PMID 30069046)
- Gmpr: single-cell sequencing (PMID 30069046)
- Pcyox1: single-cell sequencing (PMID 30069046)
- Rab39b: single-cell sequencing (PMID 30069046)
- Ube4a: single-cell sequencing (PMID 30069046)
- Ipo5: single-cell sequencing (PMID 30069046)
- Rabggtb: single-cell sequencing (PMID 30069046)
- Igfals: single-cell sequencing (PMID 30069046)
- Gabbr1: single-cell sequencing (PMID 30069046)
- Slc41a2: single-cell sequencing (PMID 30069046)
- Kcnh2 (potassium voltage-gated channel, subfamily H (eag-related), member 2): single-cell sequencing (PMID 30069046)
- Ets2: single-cell sequencing (PMID 30069046)
- Clcn4: reported as Clcn4-2; single-cell sequencing (PMID 30069046)
- Tmed4 (transmembrane p24 trafficking protein 4): single-cell sequencing (PMID 30069046)
- Unc13a: single-cell sequencing (PMID 30069046)
- Gabrq: single-cell sequencing (PMID 30069046)
- Rnf150: single-cell sequencing (PMID 30069046)
- Grik5: single-cell sequencing (PMID 30069046)
- Tmem171: single-cell sequencing (PMID 30069046)
- Trip4: single-cell sequencing (PMID 30069046)
- Rrm2b: single-cell sequencing (PMID 30069046)
- Cacnb3: single-cell sequencing (PMID 30069046)
- Atp6v1c1: single-cell sequencing (PMID 30069046)
- Zbtb22: single-cell sequencing (PMID 30069046)
- Wdr48: single-cell sequencing (PMID 30069046)
- Gdi1: single-cell sequencing (PMID 30069046)
- Syt1: single-cell sequencing (PMID 30069046)
- Tcerg1l: single-cell sequencing (PMID 30069044, 30069046)
- Serpinb12: single-cell sequencing (PMID 30069046)
- Skap1: single-cell sequencing (PMID 30069046)
- Plekhb2: single-cell sequencing (PMID 30069046)
- Mindy2: reported as Fam63b; single-cell sequencing (PMID 30069046)
- Aopep: reported as 2010111I01Rik; single-cell sequencing (PMID 30069046)
- Scml4: single-cell sequencing (PMID 30069046)
- H2af-ps2: reported as Hist1h2al; single-cell sequencing (PMID 30069046)
- Actl6b: single-cell sequencing (PMID 30069046)
- Map1b: single-cell sequencing (PMID 30069046)
- Ly6h (lymphocyte antigen 6 family member H): single-cell sequencing (PMID 30069044, 30069046)
- Aip: single-cell sequencing (PMID 30069046)
- Phpt1: single-cell sequencing (PMID 30069046)
- Cirbp: single-cell sequencing (PMID 30069046)
- Pkib: single-cell sequencing (PMID 30069044, 30069046)
- Adgrg1: single-cell sequencing (PMID 30069046)
- Snrpn: single-cell sequencing (PMID 30069046)
- Mapk8ip2: single-cell sequencing (PMID 30069046)
- Abcg1: single-cell sequencing (PMID 30069046)
- Kcnb2: single-cell sequencing (PMID 30069046)
- Irf6 (interferon regulatory factor 6): single-cell sequencing (PMID 30069046)
- Nrp1: single-cell sequencing (PMID 30069046)
- Gyg1: single-cell sequencing (PMID 30069046)
- Ttc3: single-cell sequencing (PMID 30069046)
- Tspyl4: single-cell sequencing (PMID 30069046)
